GO term: guanyl-nucleotide exchange factor activity
Species: Rattus norvegicus
Database: Gene Ontology annotations
Description: Stimulates the exchange of GDP to GTP on a signaling GTPase, changing its conformation to its active form. Guanine nucleotide exchange factors (GEFs) act by stimulating the release of guanosine diphosphate (GDP) to allow binding of guanosine triphosphate (GTP), which is more abundant in the cell under normal cellular physiological conditions.
Identifier: GO:0005085
Synonyms: GDP-dissociation stimulator activity; GDS; GEF; guanyl-nucleotide release factor activity; guanyl-nucleotide releasing factor; Rho guanine nucleotide exchange factor
Parent terms: is a GTPase regulator activity
Aspect: molecular function
Evidence codes: IBA biological aspect of ancestor; IDA direct assay; IEA electronic annotation; IMP mutant phenotype; ISO sequence orthology; ISS sequence or structural similarity; NAS non-traceable author statement; TAS traceable author statement

Genes annotated directly (56):
- Hps1 (HPS1, biogenesis of lysosomal organelles complex 3 subunit 1): contributes to, IBA; IEA; ISO
- Als2 (alsin Rho guanine nucleotide exchange factor ALS2): contributes to, ISS; ISO | enables, IEA; IBA; ISO
- Smcr8 (SMCR8-C9orf72 complex subunit): contributes to, IEA; ISO
- Eef1d (eukaryotic translation elongation factor 1 delta): enables, IBA
- Als2cl (ALS2 C-terminal like): enables, IBA
- Lamtor1 (late endosomal/lysosomal adaptor, MAPK and MTOR activator 1): contributes to, ISS; IBA; ISO
- Preb (prolactin regulatory element binding): enables, IEA; ISS; ISO
- Rasgrp1 (RAS guanyl releasing protein 1): enables, TAS PMID:9789079; IEA; IBA; ISO
- Obscn (obscurin, cytoskeletal calmodulin and titin-interacting RhoGEF): enables, NAS PMID:12631729; IEA
- Lamtor1l1 (late endosomal/lysosomal adaptor, MAPK and MTOR activator 1 like 1): contributes to, ISS; IBA; ISO
- Eif2b2 (eukaryotic translation initiation factor 2B subunit beta): contributes to, IDA PMID:9582312; IDA PMID:9631509; ISS; IBA; 1 more | enables, ISO
- Eif2b1 (eukaryotic translation initiation factor 2B subunit alpha): contributes to, IDA PMID:9631509; ISS; IBA; ISO | enables, ISO
- Rab3il1 (RAB3A interacting protein-like 1): enables, IDA PMID:11516400; IEA; IBA; ISO
- Dock9 (dedicator of cytokinesis 9): enables, IEA; ISS; ISO
- Ric8a (RIC8 guanine nucleotide exchange factor A): enables, IDA PMID:12509430; IDA PMID:21158412; IDA PMID:31155309; IDA PMID:32103024; 2 more
- Arfgef2 (ARF guanine nucleotide exchange factor 2): enables, TAS PMID:15198677; IEA; ISS; IBA; 1 more
- C9orf72 (C9orf72, member of C9orf72-SMCR8 complex): contributes to, IBA; IEA; ISO | enables, IEA; ISS; ISO
- Vav1 (vav guanine nucleotide exchange factor 1): enables, TAS PMID:10395673; IEA; IBA; ISO
- Eps8l1 (EPS8 signaling adaptor L1): contributes to, IEA; ISO
- Hps4 (HPS4, biogenesis of lysosomal organelles complex 3 subunit 2): contributes to, IBA; IEA; ISO
- Akap13 (A-kinase anchoring protein 13): enables, IEA; ISS; ISO
- Sh3bp5 (SH3-domain binding protein 5): enables, ISS; IBA; ISO
- Eps8l2 (EPS8 signaling adaptor L2): contributes to, ISO
- Wdr41 (WD repeat domain 41): contributes to, ISO
- Rab3gap2 (RAB3 GTPase activating non-catalytic protein subunit 2): contributes to, ISO
- Nucb2 (nucleobindin 2): enables, IDA PMID:21653697; IEA
- Nucb1 (nucleobindin 1): enables, IDA PMID:21653697; IEA
- Slc38a9 (solute carrier family 38, member 9): enables, ISS; ISO
- Gripap1 (GRIP1 associated protein 1): enables, IMP PMID:10896157
- Lamtor4 (late endosomal/lysosomal adaptor, MAPK and MTOR activator 4): contributes to, IBA; IEA; ISO
- Lamtor2 (late endosomal/lysosomal adaptor, MAPK and MTOR activator 2): contributes to, ISO | enables, IEA
- Mcf2l (MCF.2 cell line derived transforming sequence-like): enables, IDA PMID:7957046; IEA; IBA; ISO
- Sos1 (SOS Ras/Rac guanine nucleotide exchange factor 1): enables, TAS; IEA; IBA; ISO
- Rgp1 (RGP1 partner of RAB6A GEF complex): contributes to, IBA | enables, IEA; ISO
- Eif2b4 (eukaryotic translation initiation factor 2B subunit delta): contributes to, IDA PMID:9582312; IDA PMID:9631509; ISS; ISO | enables, IDA PMID:9139680; IEA; ISO
- Plcg1 (phospholipase C, gamma 1): enables, IDA PMID:15252117
- Arhgef11 (Rho guanine nucleotide exchange factor 11): enables, IDA PMID:11242047; IEA; IBA
- Rapgef4 (Rap guanine nucleotide exchange factor 4): enables, IDA PMID:9856955; IEA; ISS; IBA; 1 more
- Eif2b3 (eukaryotic translation initiation factor 2B subunit gamma): contributes to, IDA PMID:9582312; IDA PMID:9631509; ISS; ISO | enables, IDA PMID:9139680; IDA PMID:9798914; IBA; IEA; 1 more
- Rab3ip (RAB3A interacting protein): enables, IDA PMID:12221131; IEA; ISS; IBA; 1 more
- Ralgds (ral guanine nucleotide dissociation stimulator): enables, TAS PMID:8094051; TAS; IEA; IBA
- Tsfm (Ts translation elongation factor, mitochondrial): enables, ISS
- Rab3gap1 (RAB3 GTPase activating protein catalytic subunit 1): contributes to, ISO | enables, ISS; ISO
- Lamtor3 (late endosomal/lysosomal adaptor, MAPK and MTOR activator 3): contributes to, ISS; IEA; ISO
- Kalrn (kalirin, RhoGEF kinase): enables, TAS PMID:12177196; IEA; IBA; ISO
- Rap1a (RAP1A, member of RAS oncogene family): enables, IMP PMID:17724123
- Farp1 (FERM, ARH/RhoGEF and pleckstrin domain protein 1): enables, IMP PMID:23209303; IEA; IBA; ISO
- Chrm4 (cholinergic receptor, muscarinic 4): enables, IDA PMID:12048193
- AABR07006688.2: enables, IBA
- Ric8b (RIC8 guanine nucleotide exchange factor B): enables, ISS; IBA; ISO
- Arhgef7 (Rho guanine nucleotide exchange factor 7): enables, TAS PMID:12226077; IEA; IBA; ISO
- Eif2b5 (eukaryotic translation initiation factor 2B subunit epsilon): contributes to, IDA PMID:9582312; IDA PMID:9631509; ISS; IEA; 1 more | enables, IDA PMID:10858531; IMP PMID:11500362; IDA PMID:9139680; IEA; 2 more
- Ccz1 (CCZ1 vacuolar protein trafficking and biogenesis associated): contributes to, IBA | enables, ISO
- Madd (MAP-kinase activating death domain): enables, IDA PMID:9224661; ISS; IBA; ISO
- Lamtor5 (late endosomal/lysosomal adaptor, MAPK and MTOR activator 5): contributes to, IBA; ISO
- Sbf2 (SET binding factor 2): enables, IBA; ISO

Genes annotated directly: enables, IEA; ISO (33):
Abr, Ankrd27, Arhgef16, Arhgef18, Bcr, Ccdc88c, Dennd1a, Dennd1b, Dennd1c, Dennd2a, Dennd2b, Dennd2c, Dennd2d, Dennd4c, Dis3, Dock1, Dock10, Eps8l3, Gapvd1, Mycbp2, Pcp2, Plekhg4, Prex2, Rap1gds1, Rapgef6,
Rasgef1a, Rcc1, Rgl2, Rgl3, Sh3bp5l, Sos2, Spata13, Vav2

Genes annotated directly: contributes to, IBA (7):
Trappc10, Trappc1, Mon1b, Trappc9, Trappc4, Trappc3, Trappc3l

Genes annotated directly: enables, IEA; IBA; ISO (42):
Arhgef15, Farp2, Dennd6b, Arhgef5, Arhgef17, Rasgrf2, Fgd2, Tiam2, Rin3, Ralgps1, Rasgef1b, Dock11, Arfgef1, Arhgef4, Ngef, Dock2, Arhgef10, Rabgef1, Arhgef1, Cyth4, Arhgef28, Dennd5a, Dennd5b, Tiam1, Iqsec2,
Dock8, Psd3, Plekhg5, Rasgrf1, Dock4, Fgd1, Dennd6a, Dock5, Rapgef5, Rapgef1, Iqsec1, Rasgrp2, Rinl, Vav3, Ect2, Kndc1, Arhgef12

Genes annotated directly: enables, IEA (22):
- Sh2d3c (SH2 domain containing 3C)
- Rasgrp3 (RAS guanyl releasing protein 3)
- Net1 (neuroepithelial cell transforming 1)
- Dock7 (dedicator of cytokinesis 7)
- Plce1 (phospholipase C, epsilon 1)
- Fgd3 (FYVE, RhoGEF and PH domain containing 3)
- Plekhg1 (pleckstrin homology and RhoGEF domain containing G1)
- Arhgef39 (Rho guanine nucleotide exchange factor 39)
- Bcar3 (BCAR3 adaptor protein, NSP family member)
- Rin2 (Ras and Rab interactor 2)
- Mcf2 (MCF.2 cell line derived transforming sequence)
- Ect2l (epithelial cell transforming 2 like)
- Arhgef33 (Rho guanine nucleotide exchange factor 33)
- Plekhg3 (pleckstrin homology and RhoGEF domain containing G3)
- Arhgef40 (Rho guanine nucleotide exchange factor 40)
- Itsn2 (intersectin 2)
- Ralgps2 (Ral GEF with PH domain and SH3 binding motif 2)
- Arhgef3 (Rho guanine nucleotide exchange factor 3)
- Itsn1 (intersectin 1)
- AABR07007642.1
- Plekhg6 (pleckstrin homology and RhoGEF domain containing G6)
- Dock6 (dedicator of cytokinesis 6)

Genes annotated directly: enables, IEA; ISS; IBA; ISO (9):
Arhgef2, Cyth1, Cyth2, Cyth3, Dnmbp, Psd, Rapgef2, Rapgef3, Rasgrp4

Genes annotated directly: enables, IEA; IBA (28):
- Arhgef6 (Rac/Cdc42 guanine nucleotide exchange factor 6)
- Arhgef9 (Cdc42 guanine nucleotide exchange factor 9)
- Fbxo8 (F-box protein 8)
- Rapgefl1 (Rap guanine nucleotide exchange factor like 1)
- Rasgef1c (RasGEF domain family, member 1C)
- Arhgef10l (Rho guanine nucleotide exchange factor 10 like)
- Trio (trio Rho guanine nucleotide exchange factor)
- Fgd6 (FYVE, RhoGEF and PH domain containing 6)
- Psd4 (pleckstrin and Sec7 domain containing 4)
- Arhgef38 (Rho guanine nucleotide exchange factor 38)
- Arhgef37 (Rho guanine nucleotide exchange factor 37)
- Arhgef26 (Rho guanine nucleotide exchange factor 26)
- Psd2 (pleckstrin and Sec7 domain containing 2)
- Arhgef25 (Rho guanine nucleotide exchange factor 25)
- Fgd5 (FYVE, RhoGEF and PH domain containing 5)
- Fgd4 (FYVE, RhoGEF and PH domain containing 4)
- LOC120100841 (guanine nucleotide exchange factor MSS4-like)
- Arfgef3 (ARFGEF family member 3)
- Rabif (RAB interacting factor)
- Plekhg2 (pleckstrin homology and RhoGEF domain containing G2)
- Dock3 (dedicator of cyto-kinesis 3)
- Rgl1 (ral guanine nucleotide dissociation stimulator like 1)
- Vps9d1 (VPS9 domain containing 1)
- Gbf1 (golgi brefeldin A resistant guanine nucleotide exchange factor 1)
- Prex1 (phosphatidylinositol-3,4,5-trisphosphate-dependent Rac exchange factor 1)
- Iqsec3 (IQ motif and Sec7 domain ArfGEF 3)
- Arhgef19 (Rho guanine nucleotide exchange factor 19)
- Rin1 (Ras and Rab interactor 1)

Genes annotated directly: enables, ISO (9):
Ccdc88a, Dennd10, Egf, Mon1a, Plcd4, Rcc1l, Ric1, Rpgr, Thg1l

Genes annotated directly: enables, IBA; IEA; ISO (6):
- Ranbp10 (RAN binding protein 10)
- Dennd3 (DENN domain containing 3)
- Rangrf (RAN guanine nucleotide release factor)
- Dennd4a (DENN domain containing 4A)
- Dennd4b (DENN domain containing 4B)
- Sbf1 (SET binding factor 1)

Shown not to apply (2):
- Als2cl : enables, ISO
- Frmd7 (FERM domain containing 7): enables, IBA
